Organism: Homo sapiens
Source: Harmonizome dataset DepMap CRISPR Gene Dependency
Set type: cell line
Association: gene-cell line associations by sensitivity of cell line to gene knockdown
Measurement: relative cell proliferation

Genes (241):
VGLL3, MAML2, EGR1, TRMT10A, DNAI7, RAD23B, AXIN1, TMEM208, NT5DC2, GRM2, RBBP7, KDM4E, PPP5C, DQX1, JAK1, ZNF180, G3BP1, GABRB3, MTX2, TIAL1, MRPL30, STAB1, KDM4B, ATPAF2, TPH2,
AP3D1, TDG, GRIP1, MUSTN1, AP3B1, DNAJC7, UFSP1, PLCB3, ZNF229, ENDOD1, C3orf18, MORC2, ASF1A, DALRD3, TP63, FASTKD4, USP16, CHD1, LRTM1, GAB1, SIN3B, CENPQ, EDF1, FBXO42, COQ9,
NFX1, USP19, THUMPD1, PLIN4, TBC1D17, CELF1, ALMS1, RIF1, REC8, TMEM41A, TMEM126A, KCNK7, TRPC4AP, LRCH4, ADAMTS10, DYRK2, CCDC77, TLR9, AMBRA1, CLPB, VSTM5, MAPK1, PPM1F, HSD11B2, CABP2,
PITPNM1, ZNF696, CAPRIN1, ELL2, TNNC1, APEH, YIF1A, IQGAP1, CNIH2, SUGP2, RAB18, RAD23A, CAMSAP2, SNX32, HAX1, GLT8D1, NUDT17, SIPA1, RPS6KA4, OXSM, PANX1, TENT4B, EPC2, CD58, ZNF75A,
P2RY6, EHBP1L1, SPRED2, ARC, TPRA1, IWS1, ANKRD52, CEP57, CPM, CKAP2L, NSUN5, TWF2, RNF181, CLCF1, CACNA2D2, PEAK1, ALG10, HIKESHI, IQCF2, H4C1, VCF2, CORO7, PPP1R37, OTUD5, B4GALT3,
TIMM17A, EGFR, SPCS1, AGPAT2, CDCA3, GNB2, NAALADL1, NME6, GNAT1, ESRP2, RMI2, MPRIP, RNF123, TMOD2, HNRNPF, SSR2, PSME3, C3orf62, RASGRP2, CCDC6, HMOX2, MTIF2, HTRA2, PTPN20, SYT12,
HSPA13, YME1L1, ATP5PO, PCBP4, PPP6R3, JUNB, ETV7, PRKRIP1, REXO2, SREBF1, MAP3K11, MAP4K2, IRF9, UCHL5, MMGT1, CCDC88B, ZNF462, PPARGC1B, PRKCD, FGD2, NPAS4, PABIR1, RNH1, CYB5R4, MED23,
CCN6, PCM1, PRMT7, ZFP41, FAABTP, SACK1H, CCDC97, MAGT1, ISYNA1, CABIN1, C2CD4D, PEX11B, CYB5B, TOMM70, SPRING1, RGS22, ABHD14A, POLG, PITRM1, ARHGEF11, ATAD5, TARBP2, CDC42BPG, GPATCH1, M1AP,
GTPBP3, DAG1, DNASE1, ACTR5, DUSP12, RCOR2, TEDC1, PIAS3, ACSL3, TIMM8A, LRG1, NDUFA3, SLC25A28, KIF12, TMEM53, SLIRP, MTO1, CFAP57, PAQR4, CD101, SLC7A1, MRPL46, POU1F1, GJB3, LTF,
NSFL1C, CDC42SE1, CCNC, CEP43, CFAP276, SLC26A6, WDR4, C1D, POLG2, NET1, LOXL3, STIMATE, CLEC3B, GPRIN2, STT3B, POT1

Set: SAS
Link: https://depmap.org/portal/cell_line/ACH-002029
